# spermatogenic failure 3

Organism: Homo sapiens
Source: GenCC gene-disease validity submissions

Genes (1):
- SLC26A8 (solute carrier family 26 member 8): limited (autosomal dominant, Labcorp Genetics (formerly Invitae)) PMID:251394 PMID:280440

Shown not to apply (1):
- SLC26A8 : no known disease relationship (autosomal dominant, Ambry Genetics)

Identifier: MONDO:0011720
